# Cleft lip palate pituitary deficiency

Organism: Homo sapiens
Source: Enrichr library Rare Diseases AutoRIF Gene Lists
Set type: genes associated with a disease
Resource: https://amp.pharm.mssm.edu/geneshot/

Genes (17):
- CENPL (centromere protein L)
- LHX4 (LIM homeobox 4)
- IGHD (immunoglobulin heavy constant delta)
- ANGPTL1 (angiopoietin like 1)
- SHH (sonic hedgehog signaling molecule)
- TNN (tenascin N)
- PTGS2 (prostaglandin-endoperoxide synthase 2)
- LAMC1 (laminin subunit gamma 1)
- ZIC3 (Zic family zinc finger 3)
- TNR (tenascin R)
- LAMC2 (laminin subunit gamma 2)
- HESX1 (HESX homeobox 1)
- POMC (proopiomelanocortin)
- GLI2 (GLI family zinc finger 2)
- SIX3 (SIX homeobox 3)
- NODAL (nodal growth differentiation factor)
- CFC1 (cryptic, EGF-CFC family member 1)
